Organism: Homo sapiens
Source: PanglaoDB
Organ: Smooth muscle
Germ layer: Mesoderm

Canonical markers (80):
- FHL2 (four and a half LIM domains 2)
- SPEG (striated muscle enriched protein kinase)
- PRXL2C (peroxiredoxin like 2C)
- HEXIM1 (HEXIM P-TEFb complex subunit 1)
- MSRB3 (methionine sulfoxide reductase B3)
- RPRM (reprimo, TP53 dependent G2 arrest mediator homolog)
- GJC1 (gap junction protein gamma 1)
- MUSTN1 (musculoskeletal, embryonic nuclear protein 1)
- SNCG (synuclein gamma)
- LGR6 (leucine rich repeat containing G protein-coupled receptor 6)
- ITGA8 (integrin subunit alpha 8)
- ACTA2 (actin alpha 2, smooth muscle)
- ADAMDEC1 (ADAM like decysin 1)
- SMTN (smoothelin)
- SMOC1 (SPARC related modular calcium binding 1)
- RRAD (RRAD, Ras related glycolysis inhibitor and calcium channel regulator)
- ACKR3 (atypical chemokine receptor 3)
- OTUD1 (OTU deubiquitinase 1)
- NOX4 (NADPH oxidase 4)
- MYH11 (myosin heavy chain 11)
- FBLN5 (fibulin 5)
- NRP2 (neuropilin 2)
- LMO7 (LIM domain 7)
- IRAG1 (inositol 1,4,5-triphosphate receptor associated 1)
- KCNMB1 (potassium calcium-activated channel subfamily M regulatory beta subunit 1)
- ANKRD1 (ankyrin repeat domain 1)
- PDGFD (platelet derived growth factor D)
- PDE4DIP (phosphodiesterase 4D interacting protein)
- MAP3K7CL (MAP3K7 C-terminal like)
- PLN (phospholamban)
- TCF21 (transcription factor 21)
- ACTG2 (actin gamma 2, smooth muscle)
- RASL12 (RAS like family 12)
- MFAP5 (microfibril associated protein 5)
- ANGPT1 (angiopoietin 1)
- SOD3 (superoxide dismutase 3)
- WFDC1 (WAP four-disulfide core domain 1)
- NOTCH3 (notch receptor 3)
- OGN (osteoglycin)
- NF2 (NF2, moesin-ezrin-radixin like (MERLIN) tumor suppressor)
- SPON2 (spondin 2)
- BGN (biglycan)
- LOX (lysyl oxidase)
- SEC24D (SEC24 homolog D, COPII component)
- ITGA1 (integrin subunit alpha 1)
- NEXN (nexilin F-actin binding protein)
- ACTC1 (actin alpha cardiac muscle 1)
- AKT2 (AKT serine/threonine kinase 2)
- FABP4 (fatty acid binding protein 4)
- CNN1 (calponin 1)
- JPH2 (junctophilin 2)
- WWP2 (WW domain containing E3 ubiquitin protein ligase 2)
- FAS (Fas cell surface death receptor)
- SSPN (sarcospan)
- SH3BGR (SH3 domain binding glutamate rich protein)
- CCN3 (cellular communication network factor 3)
- LMOD1 (leiomodin 1)
- AOC3 (amine oxidase copper containing 3)
- GJA4 (gap junction protein alpha 4)
- VASN (vasorin)
- MYLK (myosin light chain kinase)
- MYH6 (myosin heavy chain 6)
- KIF1C (kinesin family member 1C)
- KCNAB1 (potassium voltage-gated channel subfamily A regulatory beta subunit 1)
- HHIP (hedgehog interacting protein)
- LAMB2 (laminin subunit beta 2)
- ITGA9 (integrin subunit alpha 9)
- RBPMS2 (RNA binding protein, mRNA processing factor 2)
- HSPB6 (heat shock protein family B (small) member 6)
- ZBTB44 (zinc finger and BTB domain containing 44)
- PCP4L1 (Purkinje cell protein 4 like 1)
- EHD2 (EH domain containing 2)
- CRABP1 (cellular retinoic acid binding protein 1)
- DES (desmin)
- RGS5 (regulator of G protein signaling 5)
- SLC38A11 (solute carrier family 38 member 11)
- TAGLN (transgelin)
- MYLK4 (myosin light chain kinase family member 4)
- MYL9 (myosin light chain 9)
- DMPK (DM1 protein kinase)

Other markers (2):
- KAT2B (lysine acetyltransferase 2B)
- OBSCN (obscurin, cytoskeletal calmodulin and titin-interacting RhoGEF)

Cell type: Smooth muscle cells
